Organism: Homo sapiens
Source: TransmiR v3, ChIP-seq

Level 1: binding at a predicted promoter (295):
hsa-mir-6724-2 hsa-mir-4775 hsa-mir-6724-4 hsa-mir-586 hsa-mir-548f-3 hsa-mir-6730 hsa-mir-3151 hsa-mir-1234 hsa-mir-2681 hsa-mir-4488 hsa-mir-3975 hsa-mir-639 hsa-mir-1273h hsa-mir-4300 hsa-mir-7846 hsa-mir-3610 hsa-mir-5188 hsa-mir-5787 hsa-mir-1182 hsa-mir-128-2 hsa-mir-7-1 hsa-mir-10a hsa-mir-6757 hsa-mir-10401 hsa-mir-4477b
hsa-mir-5704 hsa-mir-5696 hsa-mir-1343 hsa-mir-3927 hsa-mir-559 hsa-mir-12115 hsa-mir-15b hsa-mir-4678 hsa-mir-12127 hsa-mir-152 hsa-mir-6131 hsa-mir-6754 hsa-mir-1183 hsa-mir-568 hsa-mir-3919 hsa-mir-7-2 hsa-mir-3161 hsa-mir-9851 hsa-mir-944 hsa-mir-2682 hsa-mir-1244-2 hsa-mir-1184-1 hsa-mir-8055 hsa-mir-4796 hsa-mir-124-2
hsa-mir-3960 hsa-mir-8057 hsa-mir-7705 hsa-mir-548v hsa-mir-3134 hsa-mir-3915 hsa-mir-3913-2 hsa-mir-4763 hsa-mir-4468 hsa-mir-5094 hsa-mir-16-2 hsa-mir-1206 hsa-mir-5190 hsa-mir-4442 hsa-mir-8082 hsa-mir-4292 hsa-mir-5191 hsa-mir-563 hsa-mir-5699 hsa-mir-4680 hsa-mir-548u hsa-mir-10394 hsa-mir-4500 hsa-mir-4317 hsa-mir-548aq
hsa-mir-3648-1 hsa-mir-10399 hsa-mir-12130 hsa-mir-9903 hsa-mir-4804 hsa-mir-98 hsa-mir-3616 hsa-mir-1302-2 hsa-mir-1267 hsa-let-7f-2 hsa-mir-3666 hsa-mir-4714 hsa-mir-10396a hsa-mir-10396b hsa-mir-146b hsa-mir-101-1 hsa-mir-4660 hsa-mir-4687 hsa-mir-3913-1 hsa-mir-455 hsa-mir-4797 hsa-mir-8078 hsa-mir-5186 hsa-mir-5680 hsa-mir-9-1
hsa-mir-6129 hsa-mir-3200 hsa-mir-3180-2 hsa-mir-3675 hsa-mir-23c hsa-mir-9898 hsa-mir-10397 hsa-mir-4746 hsa-mir-3183 hsa-mir-5192 hsa-mir-12119 hsa-mir-3194 hsa-mir-582 hsa-mir-663b hsa-mir-1205 hsa-mir-644a hsa-mir-4733 hsa-mir-548au hsa-mir-555 hsa-mir-4767 hsa-mir-9-2 hsa-mir-7976 hsa-mir-3619 hsa-mir-6083 hsa-mir-12132
hsa-mir-8072 hsa-mir-4701 hsa-mir-6743 hsa-mir-4308 hsa-mir-3671 hsa-mir-4637 hsa-mir-1281 hsa-mir-1843 hsa-mir-4446 hsa-mir-4665 hsa-mir-8065 hsa-mir-219b hsa-mir-6090 hsa-mir-3182 hsa-mir-1538 hsa-mir-5002 hsa-let-7b hsa-mir-3661 hsa-mir-139 hsa-mir-1291 hsa-mir-8058 hsa-mir-4688 hsa-mir-12133 hsa-mir-938 hsa-mir-3180-5
hsa-mir-4677 hsa-mir-4479 hsa-mir-561 hsa-mir-634 hsa-mir-548ak hsa-mir-6529 hsa-mir-10392 hsa-mir-613 hsa-mir-4753 hsa-mir-3193 hsa-mir-10395 hsa-mir-7706 hsa-mir-1243 hsa-mir-942 hsa-mir-6860 hsa-mir-7974 hsa-mir-607 hsa-mir-6825 hsa-mir-6077 hsa-mir-4764 hsa-mir-6755 hsa-mir-548f-1 hsa-mir-3648-2 hsa-mir-7703 hsa-mir-1288
hsa-mir-3180-3 hsa-mir-4642 hsa-mir-3659 hsa-mir-3714 hsa-mir-6842 hsa-mir-4785 hsa-mir-7973-2 hsa-mir-9986 hsa-mir-34a hsa-mir-548am hsa-mir-622 hsa-mir-1302-10 hsa-mir-3153 hsa-mir-6724-1 hsa-mir-4657 hsa-mir-3921 hsa-let-7a-3 hsa-mir-4444-2 hsa-mir-3150b hsa-mir-4285 hsa-mir-617 hsa-mir-4428 hsa-mir-10522 hsa-mir-606 hsa-mir-626
hsa-mir-2355 hsa-mir-4515 hsa-mir-1207 hsa-mir-219a-2 hsa-mir-636 hsa-mir-645 hsa-mir-3678 hsa-mir-10398 hsa-mir-4444-1 hsa-mir-548aa-2 hsa-mir-6724-3 hsa-mir-605 hsa-mir-1302-3 hsa-mir-3180-1 hsa-mir-4486 hsa-mir-4304 hsa-mir-204 hsa-mir-4295 hsa-mir-1255b-2 hsa-mir-7845 hsa-mir-3679 hsa-mir-4497 hsa-mir-4728 hsa-mir-190a hsa-mir-12124
hsa-mir-1276 hsa-mir-6859-2 hsa-mir-5009 hsa-mir-4782 hsa-mir-6516 hsa-mir-4795 hsa-mir-3650 hsa-mir-1301 hsa-mir-651 hsa-mir-3926-1 hsa-mir-483 hsa-mir-4692 hsa-mir-4705 hsa-mir-128-1 hsa-mir-1469 hsa-mir-4436b-1 hsa-mir-3167 hsa-mir-4526 hsa-mir-26a-2 hsa-mir-4724 hsa-mir-4794 hsa-mir-3147 hsa-mir-12129 hsa-mir-10523 hsa-mir-3126
hsa-mir-6511a-2 hsa-mir-3908 hsa-mir-12122 hsa-mir-548t hsa-mir-3649 hsa-mir-548n hsa-mir-12125 hsa-mir-3605 hsa-mir-4768 hsa-mir-339 hsa-mir-548f-5 hsa-mir-1225 hsa-mir-1297 hsa-mir-1303 hsa-mir-12128 hsa-mir-1305 hsa-mir-5584 hsa-mir-6770-2 hsa-mir-320b-1 hsa-mir-548f-2 hsa-mir-4325 hsa-mir-4731 hsa-mir-12135 hsa-mir-3688-2 hsa-mir-4754
hsa-mir-6132 hsa-mir-10527 hsa-mir-604 hsa-mir-3665 hsa-mir-10393 hsa-mir-5692c-2 hsa-mir-6788 hsa-mir-383 hsa-mir-2861 hsa-mir-5682 hsa-mir-1179 hsa-mir-137 hsa-mir-5691 hsa-mir-4672 hsa-mir-505 hsa-mir-618 hsa-mir-4322 hsa-mir-4801 hsa-mir-3117 hsa-mir-6796

Level 2: binding at a promoter supported by high-throughput data (425):
hsa-mir-500b, hsa-mir-23b, hsa-mir-614, hsa-mir-3162, hsa-mir-4721, hsa-mir-3680-1, hsa-mir-4730, hsa-mir-8073, hsa-mir-4774, hsa-mir-4698, hsa-mir-6775, hsa-mir-922, hsa-mir-5194, hsa-mir-1178, hsa-mir-8086, hsa-mir-301b, hsa-mir-6766, hsa-mir-3611, hsa-mir-6822, hsa-mir-4663, hsa-mir-4755, hsa-mir-4653, hsa-mir-92a-1, hsa-mir-6511b-1, hsa-mir-4315-1,
hsa-mir-7110, hsa-mir-4699, hsa-mir-1273f, hsa-mir-5706, hsa-mir-24-1, hsa-mir-449c, hsa-mir-491, hsa-mir-5697, hsa-mir-1302-5, hsa-let-7f-1, hsa-mir-6502, hsa-mir-7157, hsa-mir-4723, hsa-mir-20a, hsa-mir-2116, hsa-mir-3150a, hsa-mir-3165, hsa-mir-6508, hsa-mir-640, hsa-mir-107, hsa-mir-609, hsa-mir-566, hsa-mir-659, hsa-mir-6849, hsa-mir-762,
hsa-mir-449b, hsa-mir-4779, hsa-mir-3173, hsa-mir-1224, hsa-mir-3179-4, hsa-mir-3181, hsa-mir-5001, hsa-mir-4777, hsa-mir-1258, hsa-mir-6862-2, hsa-mir-1976, hsa-mir-6812, hsa-mir-17, hsa-mir-4803, hsa-mir-4771-2, hsa-mir-6797, hsa-mir-624, hsa-mir-5572, hsa-mir-7161, hsa-mir-1296, hsa-mir-4498, hsa-mir-6515, hsa-mir-6810, hsa-mir-3128, hsa-mir-548k,
hsa-mir-30a, hsa-mir-6781, hsa-mir-3160-1, hsa-mir-3609, hsa-mir-4999, hsa-mir-544b, hsa-mir-548o-2, hsa-mir-3941, hsa-mir-873, hsa-mir-4695, hsa-mir-6740, hsa-mir-592, hsa-mir-583, hsa-mir-4306, hsa-mir-637, hsa-mir-760, hsa-mir-3936, hsa-mir-3680-2, hsa-mir-29b-2, hsa-mir-589, hsa-mir-30c-1, hsa-mir-4644, hsa-mir-550a-2, hsa-mir-3163, hsa-mir-33b,
hsa-mir-3646, hsa-mir-5095, hsa-mir-3177, hsa-mir-1913, hsa-mir-2110, hsa-mir-3115, hsa-mir-1252, hsa-mir-4722, hsa-mir-6761, hsa-mir-619, hsa-mir-625, hsa-mir-151a, hsa-mir-1268b, hsa-mir-5000, hsa-mir-6084, hsa-mir-6070, hsa-mir-593, hsa-mir-4762, hsa-mir-4658, hsa-mir-362, hsa-mir-2909, hsa-mir-501, hsa-mir-6830, hsa-mir-486-1, hsa-mir-4482,
hsa-mir-578, hsa-mir-103a-2, hsa-mir-5690, hsa-mir-6774, hsa-mir-941-3, hsa-mir-6732, hsa-mir-155, hsa-mir-6735, hsa-mir-4499, hsa-mir-671, hsa-let-7d, hsa-mir-6865, hsa-mir-648, hsa-mir-1244-3, hsa-mir-6748, hsa-mir-1231, hsa-mir-4787, hsa-mir-580, hsa-mir-658, hsa-mir-4761, hsa-mir-553, hsa-mir-4263, hsa-mir-3658, hsa-let-7a-1, hsa-mir-6877,
hsa-mir-147b, hsa-mir-660, hsa-mir-1825, hsa-mir-3170, hsa-mir-6770-1, hsa-mir-628, hsa-mir-6850, hsa-mir-3691, hsa-mir-500a, hsa-mir-6848, hsa-mir-3657, hsa-mir-3938, hsa-mir-4632, hsa-mir-621, hsa-mir-5090, hsa-mir-3164, hsa-mir-548d-1, hsa-mir-1322, hsa-mir-218-2, hsa-mir-3199-2, hsa-mir-6509, hsa-mir-2276, hsa-mir-6809, hsa-mir-554, hsa-mir-3121,
hsa-mir-5695, hsa-mir-6793, hsa-mir-4720, hsa-mir-198, hsa-mir-6770-3, hsa-mir-6871, hsa-mir-6762, hsa-mir-590, hsa-mir-1306, hsa-mir-29c, hsa-mir-585, hsa-mir-4666a, hsa-mir-6772, hsa-mir-378a, hsa-mir-4424, hsa-mir-4742, hsa-mir-4434, hsa-mir-30d, hsa-mir-6079, hsa-mir-550a-1, hsa-mir-6859-1, hsa-mir-6751, hsa-mir-6778, hsa-mir-5189, hsa-mir-663a,
hsa-mir-185, hsa-mir-4439, hsa-mir-6831, hsa-mir-6741, hsa-mir-548b, hsa-mir-1278, hsa-mir-532, hsa-mir-6874, hsa-mir-1233-2, hsa-mir-4671, hsa-mir-18a, hsa-mir-6824, hsa-mir-1226, hsa-mir-3922, hsa-mir-1181, hsa-mir-551b, hsa-mir-5582, hsa-mir-6844, hsa-mir-4654, hsa-mir-4744, hsa-mir-30b, hsa-mir-8064, hsa-mir-6769a, hsa-mir-326, hsa-mir-6746,
hsa-mir-562, hsa-mir-664b, hsa-mir-6870, hsa-mir-6855, hsa-mir-939, hsa-mir-6852, hsa-mir-320a, hsa-mir-32, hsa-mir-6086, hsa-mir-3137, hsa-mir-548e, hsa-mir-4534, hsa-mir-6513, hsa-mir-4470, hsa-mir-5003, hsa-mir-193a, hsa-mir-4281, hsa-mir-941-2, hsa-mir-6818, hsa-mir-1293, hsa-mir-6081, hsa-mir-6739, hsa-mir-1289-1, hsa-mir-3614, hsa-mir-3942,
hsa-mir-4315-2, hsa-mir-6843, hsa-mir-31, hsa-mir-4676, hsa-mir-6779, hsa-mir-1537, hsa-mir-6867, hsa-mir-6728, hsa-mir-6771, hsa-mir-3917, hsa-mir-6853, hsa-mir-1204, hsa-mir-6859-3, hsa-mir-188, hsa-mir-3920, hsa-mir-591, hsa-mir-130a, hsa-mir-340, hsa-mir-3179-1, hsa-mir-1244-4, hsa-mir-3692, hsa-mir-7150, hsa-mir-548a-3, hsa-mir-4681, hsa-mir-3682,
hsa-mir-4517, hsa-mir-4738, hsa-mir-4741, hsa-let-7g, hsa-mir-4636, hsa-mir-5581, hsa-mir-1273c, hsa-mir-6511a-1, hsa-mir-1273d, hsa-mir-7106, hsa-mir-6866, hsa-mir-4458, hsa-mir-4639, hsa-mir-3615, hsa-mir-611, hsa-mir-5089, hsa-mir-6767, hsa-mir-941-5, hsa-mir-1302-11, hsa-mir-6125, hsa-mir-5585, hsa-mir-4700, hsa-mir-2277, hsa-mir-5588, hsa-mir-600,
hsa-mir-7107, hsa-mir-548c, hsa-mir-130b, hsa-mir-103a-1, hsa-mir-548s, hsa-mir-4747, hsa-mir-4685, hsa-mir-3133, hsa-mir-5092, hsa-mir-22, hsa-mir-6864, hsa-mir-28, hsa-mir-1273g, hsa-mir-558, hsa-mir-6514, hsa-mir-4523, hsa-mir-6512, hsa-mir-6820, hsa-mir-1910, hsa-mir-365b, hsa-mir-378e, hsa-mir-1539, hsa-mir-6882, hsa-mir-3651, hsa-mir-27b,
hsa-mir-4634, hsa-mir-4659a, hsa-mir-1233-1, hsa-mir-4449, hsa-mir-6729, hsa-mir-601, hsa-mir-1302-4, hsa-mir-3655, hsa-mir-1285-1, hsa-mir-941-1, hsa-mir-30c-2, hsa-mir-548ar, hsa-mir-4438, hsa-mir-8075, hsa-mir-3138, hsa-let-7i, hsa-mir-1236, hsa-mir-877, hsa-mir-6124, hsa-mir-548as, hsa-mir-608, hsa-mir-5688, hsa-mir-1292, hsa-mir-488, hsa-mir-6861,
hsa-mir-4799, hsa-mir-5091, hsa-mir-3155a, hsa-mir-378g, hsa-mir-1290, hsa-mir-630, hsa-mir-597, hsa-mir-941-4, hsa-mir-449a, hsa-mir-876, hsa-mir-4647, hsa-mir-4448, hsa-mir-3120, hsa-mir-1908, hsa-mir-4257, hsa-mir-4725, hsa-mir-548j, hsa-mir-1266, hsa-mir-6889, hsa-mir-19b-1, hsa-mir-550a-3, hsa-mir-4668, hsa-mir-5006, hsa-mir-567, hsa-mir-3156-2,
hsa-mir-6881, hsa-mir-887, hsa-mir-3653, hsa-mir-6828, hsa-mir-6876, hsa-mir-19a, hsa-mir-6869, hsa-mir-499a, hsa-mir-4786, hsa-mir-33a, hsa-mir-3909, hsa-mir-6856, hsa-mir-1271, hsa-mir-576, hsa-mir-943, hsa-mir-4651, hsa-mir-4655, hsa-mir-4467, hsa-mir-30e, hsa-mir-6783, hsa-mir-6854, hsa-mir-638, hsa-mir-4729, hsa-mir-4633, hsa-mir-664a,
hsa-mir-502, hsa-mir-556, hsa-mir-744, hsa-mir-6879, hsa-mir-6777, hsa-mir-4748, hsa-mir-623, hsa-mir-6888, hsa-mir-6862-1, hsa-mir-579, hsa-mir-1273a, hsa-mir-101-2, hsa-mir-7111, hsa-mir-548ac, hsa-mir-3618, hsa-mir-5687, hsa-mir-6827, hsa-mir-3116-1, hsa-mir-564, hsa-mir-765, hsa-mir-4323, hsa-mir-548ao, hsa-mir-4504, hsa-mir-4422, hsa-mir-1200

Transcription factor: CIC (capicua transcriptional repressor)
